microRNA set: AUGUGUA
Species: Mus musculus
Database: miEAA, miRBase Seed family mature

microRNAs (1):
mmu-miR-511-3p
